Organism: Xenopus laevis
Source: Gene Ontology annotations
Aspect: biological process
Evidence codes: IEA electronic annotation

Genes annotated directly (2):
- nusap1.L (nucleolar and spindle associated protein 1 L homeolog): acts upstream of or within, IEA
- nusap1.S (nucleolar and spindle associated protein 1 S homeolog): acts upstream of or within, IEA

Further genes annotated to more specific terms (5):
dctn1.L pafah1b1.L pafah1b1.S spdl1.L spdl1.S

GO term: establishment of mitotic spindle localization
The cell cycle process in which the directed movement of the mitotic spindle to a specific location in the cell occurs.
Identifier: GO:0040001
Synonyms: establishment of mitotic spindle localisation; mitotic spindle positioning; mitotic spindle positioning or orientation; spindle positioning involved in mitotic cell cycle
Parent terms: is a establishment of spindle localization; is a microtubule cytoskeleton organization involved in mitosis
Child terms with annotated genes: establishment of mitotic spindle orientation (5)
